Organism: Saccharomyces cerevisiae S288C
Source: Gene Ontology annotations
Aspect: cellular component
Evidence codes: IBA biological aspect of ancestor; IDA direct assay; IEA electronic annotation; IPI physical interaction

Genes annotated directly (9):
- HHF1 (histone H4): part of, IPI PMID:11500378
- HHF2 (histone H4): part of, IPI PMID:11500378
- HHT1 (histone H3): part of, IPI PMID:11500378
- HHT2 (histone H3): part of, IPI PMID:11500378
- RRN10 (Rrn10p): part of, IPI PMID:11500378; IDA PMID:8846924; IEA; IBA
- RRN5 (Rrn5p): part of, IPI PMID:11500378; IDA PMID:8846924; IEA; IBA
- RRN9 (Rrn9p): part of, IPI PMID:11500378; IDA PMID:8846924
- TRI1 (Tri1p): part of, IBA; IEA
- UAF30 (Uaf30p): part of, IDA PMID:11500378; IPI PMID:11500378; IBA; IEA

GO term: RNA polymerase I upstream activating factor complex
A complex required for the transcription of rDNA by RNA polymerase I. In yeast the complex consists of Rrrn5p, Rrn9p, Rrn10p, histones H3 and H4, and Uaf30p.
Identifier: GO:0000500
Synonyms: RNA polymerase I upstream activation factor complex; UAF
Parent terms: is a RNA polymerase I transcription regulator complex
